Organism: Canis lupus familiaris
Source: Gene Ontology annotations
Aspect: molecular function
Evidence codes: IEA electronic annotation

Genes annotated directly (1):
- SIRT4 (sirtuin 4): enables, IEA

GO term: NAD-dependent protein biotinidase activity
Catalysis of the reaction: H2O + N6-biotinyl-L-lysyl-[protein] + NAD+ = 2''-O-biotinyl-ADP-D-ribose + L-lysyl-[protein] + nicotinamide.
Identifier: GO:0106420
Parent terms: is a acyltransferase activity, transferring groups other than amino-acyl groups
